Organism: Homo sapiens
Source: Harmonizome dataset COSMIC Cell Line Gene CNV Profiles
Set type: cell line
Association: gene-cell line associations by copy number variation of gene across cell lines
Measurement: copy number variation by microarray

Low copy number (15):
- PAPSS2 (3'-phosphoadenosine 5'-phosphosulfate synthase 2)
- RNLS (renalase, FAD dependent amine oxidase)
- ATAD1 (ATPase family AAA domain containing 1)
- CFL1P1 (cofilin 1 pseudogene 1)
- KLLN (killin, p53 regulated DNA replication inhibitor)
- PTEN (phosphatase and tensin homolog)
- HERC2P3 (HERC2 pseudogene 3)
- IFNA5 (interferon alpha 5)
- KLHL9 (kelch like family member 9)
- IFNA6 (interferon alpha 6)
- IFNA13 (interferon alpha 13)
- IFNA2 (interferon alpha 2)
- IFNA8 (interferon alpha 8)
- IFNA1 (interferon alpha 1)
- IFNE (interferon epsilon)

Gene list: H4
